Set: GOBP_REGULATION_OF_PROTEIN_LOCALIZATION_TO_CELL_CORTEX
Species: Homo sapiens
Database: MSigDB 2026.2.Hs, GO biological process
Description: regulation of protein localization to cell cortex
Exact source: GO:1904776

Members (8):
EPB41, EPB41L2, GNAI1, GPSM2, NUMA1, PLK1, PPP1R9B, SAPCD2
